# heterotypic cell-cell adhesion

Organism: Homo sapiens
Source: Gene Ontology annotations
Aspect: biological process
Evidence codes: IBA biological aspect of ancestor; IDA direct assay; IEA electronic annotation; IGI genetic interaction; IMP mutant phenotype; ISS sequence or structural similarity; TAS traceable author statement

The attachment of a cell to a cell of a different type via adhesion molecules.

Genes annotated directly (26):
- CD1D (CD1d molecule): involved in, TAS PMID:19124746
- CD2 (CD2 molecule): involved in, IDA PMID:15345303; IBA
- CD200 (CD200 molecule): involved in, IGI with UniProtKB:P05540 PMID:11260322; ISS; ISS (occurs in thymocyte; occurs in cell surface); IBA
- CD200R1 (CD200 receptor 1): involved in, ISS (occurs in peritoneal macrophage; occurs in cell surface); ISS (occurs in peritoneal macrophage) PMID:11260322
- CD48 (CD48 molecule): involved in, IBA
- CD58 (CD58 molecule): involved in, IDA PMID:15345303; IBA
- ICAM4 (intercellular adhesion molecule 4 (Landsteiner-Wiener blood group)): involved in, IDA PMID:16985175
- ITGA2B (integrin subunit alpha 2b): involved in, IDA PMID:12477717
- ITGA4 (integrin subunit alpha 4): involved in, IGI with VCAM1, AGER (part of cellular response to amyloid-beta; occurs in monocyte) PMID:11078691; IMP PMID:18308860
- ITGA5 (integrin subunit alpha 5): involved in, IMP PMID:20563599
- ITGA7 (integrin subunit alpha 7): involved in, IMP PMID:20563599
- ITGAD (integrin subunit alpha D): involved in, IMP PMID:20563599
- ITGAV (integrin subunit alpha V): involved in, IMP PMID:20563599
- ITGAX (integrin subunit alpha X): involved in, IMP PMID:20563599
- ITGB1 (integrin subunit beta 1): involved in, IMP PMID:20563599; IEA
- ITGB2 (integrin subunit beta 2): involved in, IMP PMID:20563599
- ITGB3 (integrin subunit beta 3): involved in, IDA PMID:12477717; IMP PMID:20563599; IEA
- ITGB7 (integrin subunit beta 7): involved in, IMP PMID:18308860
- JAM3 (junctional adhesion molecule 3): involved in, IDA (occurs in platelet; occurs in leukocyte) PMID:12208882
- LILRB2 (leukocyte immunoglobulin like receptor B2): involved in, IDA PMID:19124746
- MADCAM1 (mucosal vascular addressin cell adhesion molecule 1): involved in, IMP PMID:18308860; IBA
- NINJ1 (ninjurin 1): involved in, ISS
- PARVA (parvin alpha): involved in, ISS; IEA
- RNASE10 (ribonuclease A family member 10 (inactive)): involved in, ISS
- THY1 (Thy-1 cell surface antigen): involved in, IDA (occurs in endothelial cell of vascular tree) PMID:15004192
- VCAM1 (vascular cell adhesion molecule 1): involved in, IGI with ITGA4, AGER (part of cellular response to amyloid-beta; occurs in brain microvascular endothelial cell) PMID:11078691

Genes annotated directly: involved in, IEA (5):
- SIRPA (signal regulatory protein alpha)
- ITGAM (integrin subunit alpha M)
- CD47 (CD47 molecule)
- GLDN (gliomedin)
- IZUMO1 (izumo sperm-oocyte fusion 1)

Complexes and other annotated entities (1):
- IZUMO1 (izumo sperm-oocyte fusion 1)

Further genes annotated to more specific terms (7):
DSC2, PKP2, CTNNA3, JUP, DSP, CXADR, DSG2

Identifier: GO:0034113
Parent terms: is a cell-cell adhesion
Child terms with annotated genes: AV node cell-bundle of His cell adhesion involved in cell communication (1); bundle of His cell-Purkinje myocyte adhesion involved in cell communication (6)
